PDX1 (pancreatic and duodenal homeobox 1)
Homo sapiens, ChEA3 tissue library, brain

Content: genes co-expressed with the factor in samples of this tissue

Co-expressed genes (300):
YEATS4, AKAP9, DNAJC15, VPS26A, RP11-602M11.4, GHITM, RASGEF1B, GOLGA2P11, FHIP1A, PTGER4P3, CTD-2510F5.6, TRIM15, RP11-259P15.4, ARLN, RP11-481A20.10, ADH7, RP11-457P14.6, RP3-520B18.1, NKIRAS2, RP11-125O5.2, DNAJC19P5, RFK, MEIOB, HIGD1AP18, AC013267.1,
RPL30P2, RP11-205M3.1, RAB28, SNX29P1, AC006042.8, SLCO5A1, RPL26L1, SDHD, LILRB3, SETP17, LRRN4, RP11-351O1.4, RP11-248J23.5, CYCSP4, AFF3, MAGEA10, DMRTC2, ECEL1P2, RALGAPA1P1, DDX18, KRT8P46, RP11-51L5.5, TARM1, AC019070.1, OR1J1,
RP11-10L12.1, DHH, EXO5, ADAM20, RFC2, RPS24P17, KRTCAP2, TSPAN6, HSPD1P5, APOC4, NOP14, BATF2, PER3, PRELID2, RP11-1072C15.1, EIF3H, ITIH1, SMG1P4, RPS3AP23, IL23A, BSPRY, MIR1915HG, ACSS3, VRK2, OSTCP8,
YTHDC2, BMI1, MAD2L1, INHBB, FANCB, IL12RB1, NLGN4Y, DMGDH, RP11-30B1.1, C5orf34, TP53, AC027612.6, RSL24D1P1, RPL9P30, MTND5P20, STX8P1, GSR, DISP1, RP11-500M8.6, ACOT2, UGGT2, EVI5, PRIM2, RP11-211A18.2, RP11-44D5.1,
DUXAP9, RPS12P27, IFRD1, CLDN18, GAPDHP50, ACOT1, MAP3K15, AP1M2, RAET1K, RP11-618M23.1, DUSP10, TIGIT, OR9Q1, UPK1A, UTS2B, TAL2, DOK6, SUGT1, ZNF971P, AC073055.2, AMN1, DSG2, IQCN, PDK1, SNRPFP3,
LINC03124, SNRPGP11, P4HA3, CTD-2651B20.5, AL139333.1, SLC7A9, TTC4P1, ASPN, AC005588.2, LPAL2, ATP11C, FAM231D, RP11-882I15.1, HIGD1AP3, C2orf76, ZNF98, KCNMB3, MAPK13, AL138479.3, SYT14, RP11-302F12.4, PCDHGA10, CTD-2311M21.2, ATP5F1AP10, ZNF625-ZNF20,
DNAJC19P6, PELI2, ABC14-864958H18.2, ANXA8L1, RP11-1319K7.1, RP11-195E2.2, RUMY1, GUSBP3, FAM218A, MTCO1P14, CARINH, DUOX2, MAP3K7CL, C2CD3, HLA-DPA3, ZNF212, CTCFL, FCRL6, LAMP3, TRMT13, RP11-43P8.2, GAPDHP31, SOX2, RP11-646I6.3, ZNF525,
ZRANB3, TPTEP1, SLC2A3P2, FCGR2B, ANXA8, NXNL2, MSLN, TTLL10, TACR2, BMP2, RIN2, RPS6KA1, HEY1, AL049794.1, EDDM3CP, SYT8, PLEKHG7, SIGLEC15, NAA30, RP11-59H7.1, RP11-453N18.1, POC1B, MTERF3, TECRL, PNLIPP1,
TMEM221, HACL1, CASP14, THRAP3, MAPDA, KIF27, PAPPA2, LINC00933, LRRC37A15P, EIF5B, UGT1A1, CCNB3P1, WDSUB1, OBP2B, RMI2, LCN2, WBP1LP7, AQP5, RPS4XP5, WBP1LP8, RPL3L, RP11-310N16.1, GTF2IP9, ALS2CL, DDI1,
DCUN1D4, FLVCR1, CD83, UBTFL11, ARMC7, RP11-208G20.2, APOA2, RP11-114G11.3, SLCO1B1, AC024060.1, ZDHHC13, SLC24A5, LBX2, CEP44, AMZ2, RP11-209D20.2, AC004019.10, BBS10, WBP1LP6, CICP24, SCART1, LZIC, INTS6, PURG, WDR73,
RP11-240G22.1, CCAR1, EVPL, KRT33A, RBP7, TSBP1, BCL2, C11orf86, GPR156, CAPS, CROCCP4, TRAPPC3L, RP1-228P16.7, RP11-1109M24.14, UPF3B, VASH2, TMEM135, VNN3P, IFNLR1, GPRC5A, GALNT14, OTULIN, BPIFA4P, FAM169BP, LACRT,
EPS15P1, CYSLTR2, HMGN1P10, RUNX2, OR5P1P, LRRC25, RP1, CLEC4M, MLF1, RP11-730A19.5, TBC1D19, NFKB2, FRG1EP, DELEC1, ACRV1, KLK5, RP11-52B19.1, SLAMF7, TLX1, GSDMB, FAM13C, CTD-2547L16.3, AREG, RP11-478C6.5, PCDHB8
